# embryonic/larval ganglionic tracheal branch 0

Organism: Drosophila melanogaster
Source: FlyBase phenotype annotations (phenotypic class, or the anatomical structure affected)

Embryonic/larval tracheal branch of the first tracheal metamere that extends ventrally, in a distinct and anterior trajectory to the ganglionic branch of tracheal metamere 1 (GB1).

Genes whose perturbation gives this phenotype (2):
- tkv (thickveins): tkv<8> (embryonic stage) PMID:7720555
- unpg (unplugged): unpg<r225> PMID:8582298; unpg<r1> PMID:8582298; unpg<r37> PMID:8582298

Identifier: FBbt:00000326
Synonyms: GB0
Parent terms: is a embryonic/larval ganglionic tracheal branch
